Organism: Rattus norvegicus
Source: Gene Ontology annotations
Aspect: biological process
Evidence codes: IEA electronic annotation; ISO sequence orthology

Genes annotated directly (2):
- Arg2 (arginase 2): involved in, ISO
- St3gal1 (ST3 beta-galactoside alpha-2,3-sialyltransferase 1): involved in, IEA; ISO

GO term: negative regulation of activated CD8-positive, alpha-beta T cell apoptotic process
Any process that stops, prevents or reduces the frequency, rate or extent of activated CD8-positive, alpha-beta T cell apoptotic process.
Identifier: GO:1905403
Synonyms: down regulation of activated CD8-positive, alpha-beta T cell apoptotic process; down regulation of activated CD8-positive, alpha-beta T lymphocyte apoptotic process; down regulation of activated CD8-positive, alpha-beta T-cell apoptotic process; down regulation of activated CD8-positive, alpha-beta T-lymphocyte apoptotic process; down-regulation of activated CD8-positive, alpha-beta T cell apoptotic process; down-regulation of activated CD8-positive, alpha-beta T lymphocyte apoptotic process
Parent terms: is a negative regulation of T cell apoptotic process; is a regulation of activated CD8-positive, alpha-beta T cell apoptotic process
Regulates: negatively regulates activated CD8-positive, alpha-beta T cell apoptotic process
